tRNA aminoacylation
Candida albicans SC5314, Gene Ontology annotations

The chemical reactions and pathways by which the various amino acids become bonded to their corresponding tRNAs. The most common route for synthesis of aminoacyl tRNA is by the formation of an ester bond between the 3'-hydroxyl group of the most 3' adenosine of the tRNA and the alpha carboxylic acid group of an amino acid, usually catalyzed by the cognate aminoacyl-tRNA ligase. A given aminoacyl-tRNA ligase aminoacylates all species of an isoaccepting group of tRNA molecules.

Identifier: GO:0043039
Synonyms: aminoacyl-tRNA biosynthesis; aminoacyl-tRNA biosynthetic process; tRNA charging
Parent terms: is a tRNA metabolic process; is a amino acid activation
Child terms with annotated genes: tRNA aminoacylation for protein translation (36); glutaminyl-tRNAGln biosynthesis via transamidation (2)
Aspect: biological process
Evidence codes: IEA electronic annotation

Genes annotated directly: acts upstream of or within, IEA (7):
CAALFM_C112240CA CAALFM_CR03110WA FRS2 GLN4 GUS1 MSF1 THS1

Further genes annotated to more specific terms (31):
CAALFM_CR03400WA, DED81, MSW1, CAALFM_C601050WA, CAALFM_C105610WA, SES1, ALA1, CDC60, CAALFM_C101530CA, VAS1, KRS1, ILS1, PRS, HTS1, MST1, MES1, NAM2, CAALFM_C703640CA, CAALFM_C104030WA, DPS1-1, CAALFM_C703660CA, WRS1, CAALFM_C113030CA, CAALFM_C600390WA, GRS1,
TYS1, FRS1, MSM1, CAALFM_C504710WA, CAALFM_CR03350CA, MSK1
